Organism: Xenopus laevis
Source: Alliance of Genome Resources disease annotations
Evidence codes: IEA electronic annotation

Associated genes (1):
- ddx11.L (DEAD/H-box helicase 11 L homeolog): implicated via orthology, IEA based on DDX11 (Hsa)

Disease: Warsaw breakage syndrome
A syndrome mainly characterized by severe congenital microcephaly, growth restriction, and sensorineural hearing loss due to cochlear hypoplasia and that has material basis in homozygous or compound heterozygous mutation in the DDX11 gene on chromosome 12p11.
Identifier: DOID:0060535
Synonyms: WABS
Parent terms: is a autosomal recessive disease; is a syndrome; is a Chromosome Breakage
